# NNC052090

Organism: Homo sapiens
Source: Probes & Drugs

Targets (5):
- SLC6A12 (solute carrier family 6 member 12): inhibitor; biochemical pActivity 5.9; cellular pActivity 5.29
- SLC6A11 (solute carrier family 6 member 11): cellular pActivity 5.05
- SLC6A13 (solute carrier family 6 member 13): cellular pActivity 5.21
- SLC6A1 (solute carrier family 6 member 1): cellular pActivity 4.94
- FFP: biochemical pActivity 4.75
